descending colon cancer
Homo sapiens, Alliance of Genome Resources disease annotations

Identifier: DOID:12190
Synonyms: Ca descending colon; malignant neoplasm of left colon; malignant tumor of descending colon
Parent terms: is a colon cancer
Evidence codes: IAGP association of genotype and phenotype

Associated genes (1):
- KDM5C (lysine demethylase 5C): implicated, IAGP PMID:30018131
